GO term: regulation of mechanosensory behavior
Species: Drosophila melanogaster
Database: Gene Ontology annotations
Description: Any process that modulates the frequency, rate or extent of mechanosensory behavior.
Identifier: GO:1905790
Synonyms: regulation of behavioral response to mechanical stimulus; regulation of behavioural response to mechanical stimulus; regulation of mechanosensory behaviour
Parent terms: is a regulation of response to external stimulus; is a regulation of behavior
Regulates: regulates mechanosensory behavior
Child terms with annotated genes: positive regulation of mechanosensory behavior (1)
Aspect: biological process
Evidence codes: IMP mutant phenotype

Genes annotated directly (3):
- iav (inactive): involved in, IMP PMID:32649914
- nan (nanchung): involved in, IMP PMID:32649914
- Tmc (Transmembrane channel-like): involved in, IMP PMID:31184585; IMP PMID:32649914
